# ZNF83 (zinc finger protein 83)

Organism: Homo sapiens
Source: ChEA3 tissue library, retina
Content: genes co-expressed with the factor in samples of this tissue

Co-expressed genes (300):
CARD8, ZNF8, SRRM4, ZNF334, CEP95, ARMCX4, TM2D3, FAM227A, PAXBP1, ZNF587, ZNF776, ZNF224, SYTL4, ZNF419, ZNF397, EPC1, USP49, ZNF529, DDX17, PARP6, SETD4, ZNF382, ZNF551, LRRC37B, NREP,
ZNF154, ZNF226, ARK2C, GSE1, ZMAT1, CECR2, ZNF160, ZNF548, NCBP3, ZNF610, TTC3, RPAIN, BRD7, RBM39, HMGN1, ZNF558, GOLGA6L9, ZNF491, OSGEP, DPY19L3, CH17-258A22.4, ZNF431, SCN3B, LINC02210, L3MBTL1,
MPPED2, CHRNB4, RBM6, NPIPA1, ZNF781, ZNF550, GRK3, FBXO11, RFX7, ARL5C, ZNF182, LRCH3, CBFA2T2, DNAAF9, ZNF266, POGZ, DET1, UBXN7, ZNF234, RP11-437B10.1, CRYZL1, MSL1, TTLL9, VEZF1, CCNG2,
ZNF549, SETD5, SEC61A2, YPEL1, ZCCHC18, ARPIN, RSRC2, SOCS7, CXCL13, SON, OFD1, DCAF5, HNRNPH3, ZCCHC8, SPIN3, ZNF417, DZANK1, ZFP30, RPGR, LLNLF-187D8.1, NEXMIF, ZNF253, SRSF6, GDPD1, MRPS31P5,
PCDH19, TUBGCP4, IFT20, TRIM44, ZNF605, LUC7L3, RRN3P1, HNRNPA2B1, IQCN, RP4-669P10.19, AP000347.2, ZNF649, TCP10L3, WSB1, WASH5P, TMEM170A, STARD9, NDUFAF5, MBTD1, NINL, KMT2E, LHX4, HUNK, JAM2, CH17-5A7.1,
ZNF285, SYNRG, FNBP4, CLK4, TFAMP1, PRPF3, RFPL3S, PAK1, HNRNPA3, ZNF841, RAB2B, CCP110, RP5-981L23.2, CBX1, LRRC74BNL, TIAL1, ZNF23, CYP2D6, ZNF318, KDM3A, ZNF337, INSM1, ZNF45, SRSF11, TRA2A,
RBM25, ZIC3, SRSF5, CLK1, RNPC3, RBBP6, PHC1, ZNF567, ZC4H2, RNF8, RUFY2, TRIM52, ZNF614, ZNF439, NPEPPS, RP11-496H1.1, PNISR, GPR84, PKNOX1, TRAPPC13P1, CTD-2554C21.2, BACH2, CDCA3, NKD1, CASC3,
ZKSCAN8, ZNF559, ZNF507, ZNF461, DDX18, PIK3R1, LRRC28, HERC2P9, TUBE1, WDR19, MTERF4, POLR3F, MYEF2, SRRM2, SPRY3, PLCXD1, RBMX, S100PBP, ZNF585A, ZNF528, SS18L1, TARDBP, RGL4, AC074141.3, C17orf75,
ZNF134, DMTF1, RP11-141C7.3, TCAF1, RIBC2, MYSM1, INTS6L, ZNF738, ZNF793, C21orf91, KIAA1755, MIS12, POLI, RABL2B, ZNF286B, SECISBP2, ZNF532, ZNF814, ZNF343, LUC7L, ZNF663P, PSIP1, GOLGA6L4, ZNF527, SULT1C4,
PIAS1, ZNF826P, CTC-523E23.10, GCNT1P1, SCML2P2, ZNF846, ZNF767P, ADCY10P1, ZNF616, SMIM17, PRPF38B, BMS1P1, ABI2, EIF4G2, SLC25A27, DCTN4, NHS, GABPB1, ZC3H12B, XKR7, ICE2, DDX5, LY6G5B, ARIH1, ZNF211,
PPP1R21, ZNF589, ZNF404, ZNF320, IKZF4, ZNF302, CCDC82, GPATCH8, SENP7, CCNL1, RABL2A, PRPF38A, ZNF708, TMEM121B, RAB11FIP1P1, TRMT13, TCP11X2, FBXL20, WDR72, USP32P2, OGA, POLR1HASP, LMBR1L, HNRNPDL, TIA1,
ZNF20, GTF2IP1, AHSA2P, ZNF43, ZNF711, GSDMB, NR2C1, RALGPS2, ADNP, ZNF789, PPM1D, ANKDD1A, MPHOSPH8, SUPT20H, CXXC4, PIGA, TERF1, SRSF10, PAFAH1B1, ZSCAN29, AC024560.3, CTC-523E23.9, SETD6, DRAXIN, ZNF624
